# Epi/endo, Heart

Organism: Mus musculus
Source: singleCellBase
Tissue: Heart

Markers, PMID 31271750 (2):
Mmp3 Vegfd

Papers: Context-Specific Transcription Factor Functions Regulate Epigenomic and Transcriptional Dynamics during Cardiac Reprogramming
